GO term: ribonuclease P RNA binding
Species: Xenopus tropicalis
Database: Gene Ontology annotations
Description: Binding to RNA subunit of ribonuclease P.
Identifier: GO:0033204
Synonyms: RNase P RNA binding
Parent terms: is a RNA binding
Aspect: molecular function
Evidence codes: IBA biological aspect of ancestor; IEA electronic annotation

Genes annotated directly (5):
- pop7 (POP7 homolog, ribonuclease P/MRP subunit): enables, IEA
- rpp38 (ribonuclease P/MRP 38kDa subunit): enables, IBA
- pop5 (POP5 homolog, ribonuclease P/MRP subunit): enables, IEA
- pop4 (POP4 homolog, ribonuclease P/MRP subunit): enables, IEA; IBA
- rpp14 (ribonuclease P/MRP 14kDa subunit): enables, IBA
